Organism: Xenopus tropicalis
Source: Gene Ontology annotations
Aspect: molecular function
Evidence codes: IBA biological aspect of ancestor; IEA electronic annotation

Genes annotated directly (1):
- pikfyve (phosphoinositide kinase, FYVE finger containing): enables, IEA; IBA

GO term: 1-phosphatidylinositol-3-phosphate 5-kinase activity
Catalysis of the reaction: a 1-phosphatidyl-1D-myo-inositol 3-phosphate + ATP = a 1-phosphatidyl-1D-myo-inositol 3,5-bisphosphate + ADP + H+.
Identifier: GO:0000285
Synonyms: phosphatidylinositol-3-phosphate 5-kinase activity
Parent terms: is a phosphatidylinositol kinase activity
